Bacteriophage sp.: curated Gene Ontology annotations
Source: UniProt-GOA
Evidence codes: IDA direct assay

symbiont-mediated suppression of host CRISPR-cas system (biological process, GO:0098672)
- A0A2D0TCG7 (phage anti-CRISPR AcrIIA4): involved in, IDA PMID:30046034
